Organism: Homo sapiens
Source: KEA3, mentha library
Content: binding partners from mentha

Interacting proteins (7):
NARS2, PDHA1, PDK1, PDK2, PDK3, PLEKHF2, TRIM63

Kinase: PDK4 (pyruvate dehydrogenase kinase 4)
